Disease: Leukoencephalopathies
Species: Homo sapiens
Database: Comparative Toxicogenomics Database
Identifier: MESH:D056784

Marker or mechanism genes (9):
- COL4A1 (collagen type IV alpha 1 chain): PMID 20385946
- CSF1R (colony stimulating factor 1 receptor): PMID 22197934
- DPYD (dihydropyrimidine dehydrogenase): PMID 11148247
- MTHFR (methylenetetrahydrofolate reductase): PMID 15753437
- MTR (5-methyltetrahydrofolate-homocysteine methyltransferase): PMID 15753437
- RHOA (ras homolog family member A): PMID 31570889
- SCP2 (sterol carrier protein 2): PMID 16685654
- SPP1 (secreted phosphoprotein 1): PMID 11868353
- TCN2 (transcobalamin 2): PMID 15753437
